GO term: positive regulation of cholesterol storage
Species: Sus scrofa
Database: Gene Ontology annotations
Description: Any process that increases the rate or extent of cholesterol storage. Cholesterol storage is the accumulation and maintenance in cells or tissues of cholesterol, cholest-5-en-3 beta-ol, the principal sterol of vertebrates and the precursor of many steroids, including bile acids and steroid hormones.
Identifier: GO:0010886
Parent terms: is a positive regulation of lipid storage; is a regulation of cholesterol storage
Regulates: positively regulates cholesterol storage
Aspect: biological process
Evidence codes: IBA biological aspect of ancestor; IEA electronic annotation

Genes annotated directly (5):
- MSR1 (macrophage scavenger receptor 1): involved in, IBA; IEA
- LPL (lipoprotein lipase): involved in, IEA
- SCARB1 (scavenger receptor class B member 1): involved in, IEA
- APOB (apolipoprotein B): involved in, IEA
- SREBF2 (sterol regulatory element binding transcription factor 2): involved in, IBA
